GO term: endonucleolytic cleavage to generate mature 3'-end of SSU-rRNA from (SSU-rRNA, 5.8S rRNA, LSU-rRNA)
Species: Rattus norvegicus
Database: Gene Ontology annotations
Description: Endonucleolytic cleavage at the 3'-end of the SSU-rRNA from an originally tricistronic rRNA transcript that contained the Small Subunit (SSU) rRNA, the 5.8S rRNA, and the Large Subunit (LSU) rRNA in that order from 5' to 3' along the primary transcript, to produce the mature end of the SSU-rRNA.
Identifier: GO:0000461
Parent terms: is a endonucleolytic cleavage of tricistronic rRNA transcript (SSU-rRNA, 5.8S rRNA, LSU-rRNA); is a rRNA 3'-end processing; part of maturation of SSU-rRNA from tricistronic rRNA transcript (SSU-rRNA, 5.8S rRNA, LSU-rRNA)
Aspect: biological process
Evidence codes: IBA biological aspect of ancestor

Genes annotated directly (2):
- LOC100359505 (40S ribosomal protein S21-like): involved in, IBA
- Rps21 (ribosomal protein S21): involved in, IBA
